Organism: Mus musculus
Source: DoRothEA
Confidence scale: A (highest, curated) to E (lowest, predicted from motifs or co-expression)

Confidence A, positive mode of regulation (10):
- Acta1 (actin alpha 1, skeletal muscle)
- Actb (actin, beta)
- Actc1 (actin, alpha, cardiac muscle 1)
- Dmd (dystrophin, muscular dystrophy)
- Egr1 (early growth response 1)
- Fos (Fos proto-oncogene, AP-1 transcription factor subunit)
- Fosl1 (fos-like antigen 1)
- Mmp2 (matrix metallopeptidase 2)
- Samd4 (sterile alpha motif domain containing 4)
- Tagln (transgelin)

Transcription factor: Srf (serum response factor)
